GO0044320 cellular response to leptin stimulus
Rattus norvegicus, miEAA, miRWalk GO mature

microRNAs (1):
rno-miR-34a-5p
